Organism: Homo sapiens
Source: Alliance of Genome Resources disease annotations
Evidence codes: IAGP association of genotype and phenotype

Associated genes (1):
- RPL21 (ribosomal protein L21): implicated, IAGP

Disease: hypotrichosis 12
A hypotrichosis that has material basis in a autosomal dominant mutation of the RPL21 gene on chromosome 13q12.2.
Identifier: DOID:0110709
Synonyms: hypotrichosis type 12; HYPT12
Parent terms: is a autosomal dominant disease; is a hypotrichosis
